Horner's syndrome
Homo sapiens, Enrichr library Rare Diseases AutoRIF ARCHS4 Predictions

Set type: genes associated with a disease
Resource: https://amp.pharm.mssm.edu/geneshot/

Genes (200):
GNB1, SMG5, CSNK1G2, PIP5K1C, CLCN7, SREBF2, DNAJC5, NOMO2, MAN2C1, PCYT2, NDST1, SART1, AGPAT3, NFE2L1, ANKRD52, PPP1R12C, TGFB1, ARHGEF2, CTDSP1, NUCB1, WDTC1, SCYL1, SYMPK, PPP1R9B, TMEM127,
SLC27A4, SLC66A2, MPRIP, CCAR2, TMEM63B, ATXN7L3, LASP1, ATRN, SNRNP70, GLUD1, U2AF2, CAMTA2, MAPKAPK2, NEURL4, NCOR2, ATXN2L, INTS1, NAGLU, CERS2, FLII, UPF1, ANXA11, PRKACA, USP19, OGFR,
RAB35, SEC16A, AKT1, P4HB, SCAF1, INF2, MYH9, GSK3A, MINK1, WBP2, DCAF15, CLPTM1, ANXA6, NPLOC4, SLC38A10, GIT1, FURIN, SUN2, MAN2B1, HIRA, FAM168B, CAPNS1, NOMO1, DENND4B, PRKCSH,
MOGS, ANAPC2, XAB2, CLUH, PCNX3, SBF1, SLC4A2, TYK2, ZC3H7B, POR, PTPA, MGAT1, ABR, PACSIN2, ZSWIM8, ZNF316, FBXL19, SUPT6H, SURF4, MGAT4B, SEC61A1, TBC1D2B, WDR81, PPP3R1, TOLLIP,
ARAP1, WDR1, PI4KA, SDF4, TRAPPC10, CMTR1, APH1A, PTPN23, AKT1S1, ARL8A, SEPTIN9, TAOK2, DPP7, CLASRP, ARHGEF11, KHNYN, KDM5C, CIC, KLF13, SUPT5H, ADD1, PHRF1, TGOLN2, ATP13A1, EML3,
MAN1B1, PLEKHM2, GRINA, SH3BP5L, CENPB, TFE3, USF2, TMEM259, TMBIM1, BAG6, RRBP1, ZNF865, TPCN1, GANAB, GNAI2, TOM1, BTBD2, RUSF1, NACC2, RALGDS, ALDH4A1, RPTOR, DGKZ, RAPGEF1, STRN4,
RNH1, TNIP1, BCL2L2, CHMP4B, GAK, NELFB, KLF16, PRPF19, MYO9B, ERF, RPS6KA4, CHPF2, SIRPA, DNAJB2, ARF3, RAB5C, SLC39A7, GRK2, ARFGAP1, ILRUN, GNB2, TBC1D9B, AP3D1, ZDHHC5, INPPL1,
GRN, ISY1-RAB43, TLN1, PNPLA6, FBRS, AP1B1, LAMP1, CD81, SZRD1, PPP6R2, PPARD, GAA, DNM2, SRPRA, PPP6R1, PLXNB2, NAPA, SBNO2, LRP10, ITPK1, MAPK8IP3, NOP9, PRRC2A, HTT, REXO1
